Organism: Homo sapiens
Source: Harmonizome dataset Reactome Pathways 2014
Set type: pathway

Genes (10):
MAPK11, MAPK12, MAPK14, PPARGC1A, PRKAA2, PRKAB1, PRKAB2, PRKAG1, PRKAG2, PRKAG3

Set: Activation of PPARGC1A (PGC-1alpha) by phosphorylation
Link: http://www.reactome.org/PathwayBrowser/#/R-HSA-2151209
